Gene list: nuclear ubiquitin ligase complex (GO:0000152)
Species: Caenorhabditis elegans
Database: WormEnrichr library GO Cellular Component 2018
Set type: genes annotated to a Gene Ontology cellular component

Genes (13):
apc-1, apc-10, apc-11, apc-17, apc-2, brc-1, brd-1, emb-30, gfi-3, mig-32, rbx-1, rbx-2, such-1
